Organism: Mus musculus
Source: Enrichr library Allen Brain Atlas
Set type: genes expressed above or below the brain average in a brain structure
Resource: http://www.brain-map.org/

Up-regulated or higher (301):
Aadac, Abca13, Accs, Acer3, Adamts1, Adgrv1, Ager, Agrp, Aimp2, Alpk1, APOBEC3B, Arhgap36, Arl6, Art5, Asb4, Atf7, B3gnt8, Baz2b, Bcl3, Birc5, Bsx, C11ORF91, C14ORF180, C19ORF43, C2ORF68,
C8ORF37, Calr3, Cant1, Cartpt, Ccdc15, Ccn4, Ccnb1, Cd63, Cd9, Cdc25c, Cdca2, Cdk20, Cfd, Cga, Chrdl1, Cited1, Clca1, Clcc1, Clec12a, Cln3, Cnn1, Cnn2, Col4a3, Col5a2, Col6a2,
Cpa1, Cpa5, Crabp1, Csta1, Cul7, Cyp1a1, Cyp26a1, CYP4F22, Dapl1, Dcaf10, Dcbld1, Degs2, Derl2, Dio2, Dlx1, Dlx5, Dmwd, Dna2, Dnase1, Dnm2, Dock7, Dpm3, Dus4l, E2f2, Ebf2,
Efna5, Egf, Enkur, Entrep1, Epcam, Ephb4, Ephx1, Ephx3, Eppin, Epyc, Esr1, Esyt3, Exosc10, F8, Fbxo8, Fcer1g, Fmo1, Frg1, Frzb, Fzd5, Fzd8, Gabrq, Gc, Gca, Gdpd2,
Ghrhr, Gjd4, Gnas, Golph3l, Gpc4, Gpr101, Gpr156, Gpr22, Gpr35, Gpr85, Gpx3, Gpx6, Grin2d, Grtp1, Gsx1, Gucy2c, Gzmk, Ppox, Hdc, Hes7, HIST1H2BI, Hook3, Hoxd10, Hsd17b6, Ift46,
Il13ra1, Il17b, Il17rc, Il17re, Il20rb, Il4, Ints8, Isg15, Isl1, Itln1, Kcna5, Kcne3, Kcne4, Kdm4b, KIAA1407, Kiss1, Krt17, Lad1, Lca5l, Lox, Lrp5, Lrriq4, Lrtm1, Lsm12, Lypd3,
Lztfl1, Mael, Mafk, Magel2, Mall, Gck, Mctp1, Me2, Meox2, Miox, Mlc1, Mmaa, Mogat1, Mrgprd, Mrgprx2, Msi1, Msn, Msto1, Mtm1, Mtmr10, Mtrf1l, Mycbpap, Myl12b, Myom3, N4bp2,
NAT6, Nipal2, Nipsnap3a, Nkain4, Nr2f6, Nup155, Nup210, Nup43, Odad1, Opn1mw, Opn4, Or4n5, Ostc, P2ry14, P3h1, Parp12, Pcsk1n, Pdgfd, Pdik1l, Pdilt, Pgr, Plac1, Plac8l1, Plagl1, Plxnb2,
Plxnc1, Pold2, Polq, Pomc, Popdc1, Pou2af1, Pou2f1, Ppil6, Ptafr, Ptpro, Pts, Rabl2, Ralgps2, Rbbp6, Rcan1, Recql5, Reg3g, Rfx7, Rin2, Ripk3, Rnase13, Rnase9, Rnf139, Rnf170, Rnh1,
Rpgr, Rpl12, Rpl19, Rps12, Rps6ka6, Rsu1, Ryr3, S100a6, Scamp4, Scarf1, Scnn1a, Sdc2, Sdc4, Sec31b, Sectm1b, Sft2d2, Sfxn1, Sgpp1, Shisa2, Sla2, Slc15a2, Slc18a2, Slc25a32, Slc33a2, Slc35e4,
Slc5a11, Slc5a12, Slc67a1, Slc6a6, Slc7a7, Slit2, Smc1b, Snapc2, Sox11, Sox14, Spats1, Ssbp4, Sst, Surf4, Syce1, Sytl4, Tapbpl, Tex11, Tex9, Thap1, Timp2, Tle2, Tm9sf4, Tmem160, Tmem176b,
Tmem67, Tns3, Tnxb, Traf5, Trim28, Trim56, Trp53rkb, Ttc4, Ttll9, Tut4, Ufsp1, Usp21, Vil1, Vim, Vma22, Vwa3a, Wdr81, Wif1, Xbp1, Zbp1, Zfp551, Zfp580, Zfyve19, ZNF205, ZNF444,
Zpbp

Down-regulated or lower (300):
Letm1, Ugt1a1, Gde1, Cdc50b, Luc7l2, Igdcc3, Smarcal1, Cadm4, Ppil3, Psmc1, Wdr38, Rbm15b, Nat9, Mindy3, Klhdc10, Nefh, Klf13, Sgk2, Actr1b, Ostm1, Clpp, Gna12, Lin52, Abcg1, Tppp2,
Pygb, Yipf2, Atp5mc3, Tprg1l, Ccdc124, Rexo1, Nipa1, Pard6a, Gspt1, Tmem26, Ubl7, Insr, Dync2li1, Tmtc2, Ube4b, Fn3k, Them4, Sin3b, Golga1, Fastk, Ints5, Pigq, C14ORF166, Gpr135, Ppp6r3,
Psmd6, Ppib, Park7, Trappc3, Ndufa9, Eid2, Epas1, Serpine2, Ccdc87, Vwc2l, Hps3, Hcfc1r1, Rad23b, Cldn16, Treml2, C7ORF43, Mettl1, Zdhhc9, Nek9, Snx10, Osgin2, Surf2, Vapb, Paqr4, Nfkbid,
Dus3l, Tpr, Purg, Hspe1, Il13, Gnl3, Dhrs7b, Nckipsd, Haus5, Phyhipl, Lrrc59, Stard3, Angptl1, Msl1, Sh3pxd2a, Sack1d, Slc6a17, Trpa1, Dync1h1, Star, Trim65, Epha5, Slc44a1, Cldn17, Asap2,
Pld4, Slc39a4, Elavl3, Klhl11, Kcna1, Zwilch, Hmx2, Pex5l, Atp2b2, Nsrp1, Entpd7, Psmc3, Usp31, Ripor1, Med28, KIAA0355, Hexim1, Tank, CDK11A, Pdhb, Vldlr, ZNF23, Ugcg, Fxr1, Mrpl21,
Gdap2, ZNF707, Bri3bp, Gpatch1, Tmem25, Hpgds, Angptl6, Ttll4, Rims1, Xpo6, C17ORF64, Hs6st1, Pla2g4e, Asb13, Dnaja2, Pitx1, Atad3a, Gadd45a, Lpcat4, Ahcyl1, Tyro3, Csnk1a1, Capn5, Atxn2, C2ORF70,
Slc25a47, C6ORF163, Rassf3, Tinf2, Lars1, Krt12, Xpo5, Fam135a, Pemt, Klrd1, Rdm1, Spata6, C1ORF131, Nfx1, Tmx4, Rnf220, Mrtfb, Tmem41a, Actr8, Hs3st3a1, Itsn2, Ykt6, Asxl2, Borcs8, Cnnm2,
Fabp2, Tppp, Kmt5a, Praf2, Gstk1, Pwwp2a, Rapgef1, Cplx1, Bod1, Dnm1l, Mrpl17, Flvcr2, Map1lc3b, Slc7a4, Carf, Sys1, Ddx52, Pptc7, C17ORF99, Bpgm, Snx27, Depdc1b, Iscu, Rnf146, C5ORF34,
Rhot2, Tulp1, Relch, C1ORF68, Uqcr11, St13, Rad51c, Hagh, Rbm3, Gak, Ofd1, Phf10, Polr3g, Khdrbs1, Tmprss12, Dmxl2, Eef2, Ddx24, Tfap2e, Tshz1, Hus1b, Rpgrip1, Rp2, Tatdn1, Morf4l1,
Taf4, Lgsn, Kcnk6, Acox3, Tmem81, Gtpbp3, Ppp1r37, Cldn18, Neu1, Igfbp2, Ift70b, Ube3d, C15ORF59, Inpp5j, Ubash3b, Ssb, Stam, Cdk8, Pias4, Arl4c, Uhmk1, Srm, Ing1, Rnmt, Ckb,
Chrng, Immt, Hspd1, Tbc1d15, Slc12a5, Haao, Iqcb1, Ppt2, Abcc10, Esf1, Frs2, Pak1, Dusp23, Spag7, Smarca5, Sparcl1, Acta2, Naxd, Dnttip2, Hyou1, Rhob, Oxr1, C6ORF136, Galnt6, Klrg1,
Wdr7, Tuba1a, Ywhag, Ube2c, Etv1, Herc3, Atg3, Tfam, Tbc1d30, Pphln1, Nrip3, Cxxc1, Ngrn, Ccnt2, Yrdc, Ppp2r5e, Cgn, Wnk1, Srpk1, Magee1, Anapc11, Tmem14a, Tmem151a, Tsks, Sox8

Set: Periventricular hypothalamic nucleus, posterior part
